# female gonad development (GO:0008585)

Organism: Mus musculus
Source: miEAA, GO Annotations indirect mature

microRNAs (80):
mmu-miR-297a-5p mmu-miR-320-3p mmu-miR-15a-5p mmu-miR-224-5p mmu-miR-599 mmu-miR-181a-5p mmu-miR-384-5p mmu-miR-669c-3p mmu-miR-343 mmu-miR-466i-5p mmu-miR-466f-5p mmu-miR-704 mmu-miR-3473c mmu-miR-503-5p mmu-miR-669b-5p mmu-miR-467f mmu-miR-377-3p mmu-miR-1894-3p mmu-miR-302a-3p mmu-miR-219a-5p mmu-miR-466k mmu-miR-3095-5p mmu-miR-30d-5p mmu-miR-466d-5p mmu-miR-204-5p
mmu-miR-30b-5p mmu-miR-9-5p mmu-miR-3472 mmu-miR-1192 mmu-miR-122-5p mmu-miR-369-3p mmu-miR-362-5p mmu-miR-3086-3p mmu-miR-466q mmu-miR-542-3p mmu-miR-133b-3p mmu-miR-494-3p mmu-miR-692 mmu-miR-301b-3p mmu-miR-146b-5p mmu-miR-1983 mmu-miR-764-3p mmu-miR-324-3p mmu-miR-7b-5p mmu-miR-125b-2-3p mmu-miR-374b-5p mmu-miR-465c-3p mmu-miR-466l-5p mmu-miR-208a-5p mmu-miR-697
mmu-miR-124-3p mmu-miR-30e-5p mmu-miR-465a-3p mmu-miR-30a-5p mmu-miR-30c-5p mmu-miR-23b-3p mmu-miR-335-3p mmu-miR-672-3p mmu-miR-24-3p mmu-miR-342-3p mmu-miR-3076-5p mmu-miR-211-5p mmu-miR-340-5p mmu-miR-3470b mmu-miR-495-3p mmu-miR-875-3p mmu-miR-1952 mmu-miR-412-3p mmu-miR-465b-3p mmu-miR-26a-5p mmu-miR-27b-3p mmu-miR-1943-5p mmu-miR-664-3p mmu-miR-698-3p mmu-miR-1970
mmu-miR-466f-3p mmu-miR-3100-3p mmu-miR-493-3p mmu-miR-19b-3p mmu-miR-223-3p
